# protein localization to microtubule

Organism: Homo sapiens
Source: Harmonizome dataset GO Biological Process Annotations 2023
Set type: biological process
Association: gene-biological process associations from curated gene annotations
Measurement: association by literature curation

A process in which a protein is transported to, or maintained at, a microtubule. (Gene Ontology, GO_0035372)

Genes (10):
CHAMP1, CRIPT, DIAPH1, HNRNPU, KIF20B, MAPRE1, MAPRE2, MAPRE3, MID1, MID2

Link: http://amigo.geneontology.org/amigo/term/GO_0035372
